Organism: Rattus norvegicus
Source: miEAA, miRWalk GO mature

microRNAs (5):
rno-miR-30a-5p, rno-miR-30b-5p, rno-miR-30c-5p, rno-miR-30d-5p, rno-miR-30e-5p

microRNA set: GO0072332 intrinsic apoptotic signaling pathway by p53 class mediator
